Compound: GAMBOGIC ACID
Species: Homo sapiens
Database: Probes & Drugs

Targets (14):
- TXN2 (thioredoxin 2): biochemical pActivity 5.88
- BCL2 (BCL2 apoptosis regulator): biochemical pActivity 6.86
- HSP90AA1 (heat shock protein 90 alpha family class A member 1): biochemical pActivity 4.66
- RGS17 (regulator of G protein signaling 17): biochemical pActivity 4.97
- PTPN1 (protein tyrosine phosphatase non-receptor type 1): biochemical pActivity 6.33
- BCL2A1 (BCL2 related protein A1): biochemical pActivity 6.3
- BCL2L2 (BCL2 like 2): biochemical pActivity 5.7
- TXN (thioredoxin): biochemical pActivity 5.51
- IKBKB (inhibitor of nuclear factor kappa B kinase subunit beta): biochemical pActivity 5.51
- BCL2L1 (BCL2 like 1): biochemical pActivity 6.06
- SPTSSB (serine palmitoyltransferase small subunit B): cellular pActivity 5.66
- BCL2L10 (BCL2 like 10): biochemical pActivity 6.18
- HSP90AB1 (heat shock protein 90 alpha family class B member 1): cellular pActivity 5.12
- MCL1 (MCL1 apoptosis regulator, BCL2 family member): biochemical pActivity 6.1
